Regulator (lncRNA or gene): EPIST (esophagus epithelial intergenic associated transcript)
Species: Homo sapiens
Database: LncTarD

Positively regulated targets (1):
- DUSP1 (dual specificity phosphatase 1): Hepatocellular carcinoma, ceRNA(miR-127-3p), cell proliferation(-);cell migration(-);cell invasion(-); PMID 34431063

Negatively regulated targets (2):
- CYC1 (cytochrome c1): Oral squamous cell carcinoma, cell proliferation(+);cell invasion(+);cell migration(+);apoptosis process(-); PMID 30280186
- miR-149-5p: Osteosarcoma, sponge, cell proliferation(+);cell invasion(+); PMID 34539861
